SU-DHL-8
Homo sapiens, Harmonizome dataset Sanger Dependency Map Cancer Cell Line Proteomics

cell line derived from B-Cell Non-Hodgkin's Lymphoma Metastasis (Cell Model Passports, SIDM00423)

Link: https://cellmodelpassports.sanger.ac.uk/passports/SIDM00423
Set type: cell line
Association: gene-cell line associations by differential expression of genes across cell lines
Measurement: protein expression by mass spectrometry

Higher abundance (99):
- ABRACL (ABRA C-terminal like)
- ACIN1 (apoptotic chromatin condensation inducer 1)
- AHDC1 (AT-hook DNA binding motif containing 1)
- ANP32E (acidic nuclear phosphoprotein 32 family member E)
- ARID1B (AT-rich interaction domain 1B)
- ARL6IP4 (ARF like GTPase 6 interacting protein 4)
- BACC1 (BPTF associated chromatin complex component 1)
- BAG1 (BAG cochaperone 1)
- BCAS2 (BCAS2 pre-mRNA processing factor)
- BRD4 (bromodomain containing 4)
- BYSL (bystin like)
- CAMK2D (calcium/calmodulin dependent protein kinase II delta)
- CBX3 (chromobox 3)
- CBX5 (chromobox 5)
- CD38 (CD38 molecule)
- CD58 (CD58 molecule)
- CD81 (CD81 molecule)
- CENPC (centromere protein C)
- CHD8 (chromodomain helicase DNA binding protein 8)
- CNPY3 (canopy FGF signaling regulator 3)
- COX19 (cytochrome c oxidase assembly factor COX19)
- CPSF6 (cleavage and polyadenylation specific factor 6)
- CREG1 (cellular repressor of E1A stimulated genes 1)
- CROCC (ciliary rootlet coiled-coil, rootletin)
- CSNK2A1 (casein kinase 2 alpha 1)
- DDX59 (DEAD-box helicase 59)
- DENR (density regulated re-initiation and release factor)
- DIDO1 (death inducer-obliterator 1)
- DOCK7 (dedicator of cytokinesis 7)
- DSC3 (desmocollin 3)
- DUT (deoxyuridine triphosphatase)
- EIF6 (eukaryotic translation initiation factor 6)
- ELF1 (E74 like ETS transcription factor 1)
- FIP1L1 (factor interacting with PAPOLA and CPSF1)
- FKBP1A (FKBP prolyl isomerase 1A)
- FOXK1 (forkhead box K1)
- GLO1 (glyoxalase I)
- GLRX (glutaredoxin)
- GPALPP1 (GPALPP motifs containing 1)
- HDDC2 (HD domain containing 2)
- HDGF (heparin binding growth factor)
- HMGB1 (high mobility group box 1)
- HMGB2 (high mobility group box 2)
- IFI16 (interferon gamma inducible protein 16)
- IVL (involucrin)
- KIF22 (kinesin family member 22)
- KMT2D (lysine methyltransferase 2D)
- LOC100422168
- LSM3 (LSM3 homolog, U6 small nuclear RNA and mRNA degradation associated)
- LSM7 (LSM7 homolog, U6 small nuclear RNA and mRNA degradation associated)
- LSM8 (LSM8 homolog, U6 small nuclear RNA associated)
- MATN2 (matrilin 2)
- MKRN1 (makorin ring finger protein 1)
- MRGBP (MRG domain binding protein)
- NELFA (negative elongation factor complex member A)
- OARD1 (O-acyl-ADP-ribose deacylase 1)
- OGFR (opioid growth factor receptor)
- PFDN4 (prefoldin subunit 4)
- PHF5A (PHD finger protein 5A)
- PI4KA (phosphatidylinositol 4-kinase alpha)
- PKN2 (protein kinase N2)
- POLR1D (RNA polymerase I and III subunit D)
- POLR2I (RNA polymerase II subunit I)
- PSME1 (proteasome activator subunit 1)
- RBM26 (RNA binding motif protein 26)
- RBM33 (RNA binding motif protein 33)
- RBM8A (RNA binding motif protein 8A)
- RCSD1 (RCSD domain containing 1)
- REPS1 (RALBP1 associated Eps domain containing 1)
- RIMS3 (regulating synaptic membrane exocytosis 3)
- RNASEH2C (ribonuclease H2 subunit C)
- RPRD1B (regulation of nuclear pre-mRNA domain containing 1B)
- SACK1H (scaffolding CK1 anchoring protein H)
- SARNP (SAP domain containing ribonucleoprotein)
- SCAF4 (SR-related CTD associated factor 4)
- SF3A1 (splicing factor 3a subunit 1)
- SF3B1 (splicing factor 3b subunit 1)
- SF3B4 (splicing factor 3b subunit 4)
- SGTA (small glutamine rich tetratricopeptide repeat co-chaperone alpha)
- SMARCC2 (SWI/SNF related BAF chromatin remodeling complex subunit C2)
- SMARCE1 (SWI/SNF related BAF chromatin remodeling complex subunit E1)
- SNRPC (small nuclear ribonucleoprotein polypeptide C)
- SRSF11 (serine and arginine rich splicing factor 11)
- STX7 (syntaxin 7)
- TCF3 (transcription factor 3)
- TECPR2 (tectonin beta-propeller repeat containing 2)
- TERF2IP (TERF2 interacting protein)
- THOP1 (thimet oligopeptidase 1)
- TOP2B (DNA topoisomerase II beta)
- TPP2 (tripeptidyl peptidase 2)
- TXNDC12 (thioredoxin domain containing 12)
- UCHL3 (ubiquitin C-terminal hydrolase L3)
- WBP11 (WW domain binding protein 11)
- YTHDF1 (YTH N6-methyladenosine RNA binding protein F1)
- ZC3H4 (zinc finger CCCH-type containing 4)
- ZCCHC3 (zinc finger CCHC-type containing 3)
- ZHX2 (zinc fingers and homeoboxes 2)
- ZNF148 (zinc finger protein 148)
- ZNF22 (zinc finger protein 22)

Lower abundance (96):
ACADVL, ACAT1, ALDH18A1, ANKH, ANKLE2, AP2B1, AP2S1, ARSB, ATG9A, ATP2A2, B3GAT3, BCAP31, C8orf82, CD151, CHMP3, CLP1, CLTC, COL5A2, COLGALT1, CORO1B, CRYBB1, DBH, DCAF13, DDOST, DDX56,
DNMT3B, DPH5, EMC2, ENPP1, FAM177A1, FXR1, HEXA, HEXB, HSD17B4, IGHVII-60-1, IL1RAP, IPO9, KNOP1, LOC100129636, LOC105373349, MAEA, MCL1, MRPL19, MRPL21, MRPL23, MRPL27, MRPL39, MRPS7, MTCH2, MYO1B,
MYO1G, NCLN, NDUFA6, NOL10, NT5DC2, NUMB, NUP188, PGPEP1, PHB2, PHYKPL, PIGK, PLP2, POR, PPIL1, PPP1R21, PPP1R9B, PRCP, PTK2, RAB18, RAB1A, RAB2A, RAB33B, RDH13, RPN2, SCAMP2,
SCFD1, SCYL1, SDSL, SEC61B, SLC25A22, SLC25A6, SRBD1, SSR4, STAU2, SYNJ2BP, TDRD3, TMEM263, TRO, UBE4A, UGGT1, UQCR10, UQCRC1, UQCRC2, UTP18, VCL, VMA21
